# tRNA-dihydrouridine20a synthase activity

Organism: Homo sapiens
Source: Gene Ontology annotations
Aspect: molecular function
Evidence codes: IEA electronic annotation

Catalysis of the reaction: a 5,6-dihydrouracil20a in tRNA + NAD(P) = H+ + a uracil20a in tRNA + NAD(P)H.

Genes annotated directly (1):
- DUS4L (dihydrouridine synthase 4 like): enables, IEA

Identifier: GO:0102266
Parent terms: is a tRNA dihydrouridine synthase activity
